Organism: Mus musculus
Source: miEAA, GO Annotations indirect mature

microRNAs (6):
mmu-miR-125b-5p, mmu-miR-19a-3p, mmu-miR-210-3p, mmu-miR-296-3p, mmu-miR-298-5p, mmu-miR-351-5p

microRNA set: positive regulation of neutrophil activation (GO:1902565)
